Organism: Homo sapiens
Source: miEAA, miRPathDB Reactome mature

microRNAs (24):
- hsa-miR-29a-3p
- hsa-miR-31-5p
- hsa-miR-651-3p
- hsa-miR-6878-5p
- hsa-miR-222-3p
- hsa-miR-1255a
- hsa-miR-6766-5p
- hsa-miR-96-5p
- hsa-miR-126-3p
- hsa-miR-744-5p
- hsa-miR-221-3p
- hsa-miR-6756-5p
- hsa-miR-223-3p
- hsa-miR-378a-3p
- hsa-miR-708-5p
- hsa-miR-30a-3p
- hsa-miR-423-3p
- hsa-miR-1276
- hsa-miR-143-3p
- hsa-miR-184
- hsa-miR-1255b-5p
- hsa-miR-22-3p
- hsa-miR-132-5p
- hsa-miR-6744-5p

microRNA set: Regulation of localization of FOXO transcription factors
